microRNA set: CDCA3
Species: Homo sapiens
Database: miEAA, NPInter precursor

microRNAs (6):
- hsa-mir-210
- hsa-mir-24-1
- hsa-mir-320a
- hsa-mir-150
- hsa-mir-206
- hsa-mir-6807
